ZNF683 (zinc finger protein 683)
Homo sapiens, ChEA3, Enrichr query co-occurrence library

Content: the 300 genes that most often appear with the factor in gene lists submitted for enrichment analysis

Co-occurring genes (290):
CCL5, GZMH, CD8A, NKG7, EOMES, GNLY, PRF1, GZMB, GZMA, CD2, GZMK, CXCL10, CST7, LCK, GBP5, GFI1, CTSW, IRF1, PYHIN1, CD3D, SAMD3, EGR1, RUNX3, LAG3, TBX21,
CXCR3, CD52, FASLG, IL7R, FGFBP2, SLAMF7, IFNG, LTB, CD3E, CD247, CX3CR1, RGS1, TGFBR3, CCR7, IL2RB, KLRD1, RGS18, KLRB1, HOPX, ITGAL, CD6, ISG15, PLEK, CD74, IL32,
GBP1, OASL, CXCR6, SH2D1A, IL18RAP, IRF8, SPI1, STAT4, GBP4, MATK, KLRG1, FOS, IFI44L, BIRC3, CD69, UBASH3A, MCOLN2, C1QA, FOSB, CD3G, CD27, CRTAM, PLAAT4, TIGIT, NR4A2,
SPOCK2, SLA2, FGR, TENT5C, C1QB, APOBEC3G, ZAP70, PTPRC, ADGRG1, S1PR5, AIM2, ETS1, CCL4, JCHAIN, BATF, SMIM29, HHAT, GBP2, CD96, BHLHE40, CD7, ADRB2, PRDM1, ITK, ITGB7,
CD5, LEF1, IFIT3, TNFRSF9, MIAT, ITGB2, TBC1D10C, SIRPG, FCGR2A, CXCR4, LY9, ICOS, ITM2C, TNFRSF1B, JAKMIP1, LGALS3, MS4A6A, SH2D2A, JAML, FCRL3, TYROBP, MRTFA, TRAT1, ZBP1, IFI6,
APOBEC3H, SLAMF6, IL4I1, EPSTI1, RASAL3, XCL1, PTGDS, CPA4, LRIG1, SLAMF1, FCRL6, AURKB, TRAF3IP3, TNFSF13B, CCL2, IFIT2, GZMM, JUNB, PTPN22, GIMAP7, CD8B, PTGDR, TNFRSF4, SYTL2, HCST,
PRSS23, MS4A2, ETV7, CD14, CD48, IKZF3, C1QC, STAT1, JUN, CCR5, PROK2, PRR5L, GPR171, TNFAIP3, ABCB1, CXCL8, HES4, IL21R, SIT1, CD84, DUSP2, MMP25, LST1, MNDA, CXCL9,
MYO1G, XCL2, AHNAK, GPR183, RORA, CALHM6, SKAP1, TGFBI, LYZ, ARHGAP30, S100A8, CLEC4E, SRGN, IKZF1, SOCS3, IL1B, DDR2, SELL, ATF3, CSF1, DDIT4, BCL2A1, CD37, ADGRG5, CTLA4,
IL2RA, VCAM1, PTAFR, ALOX5AP, KLRC1, LAPTM5, KIF21B, S100A9, AKNA, IL12RB1, XIST, ARHGAP9, CCM2, PLPPR3, RGS2, IFI44, HIVEP3, IL2RG, DUSP5, ZNF831, LILRB2, PXDN, IFITM1, SASH3, XAF1,
ABI3, FYB1, SAMSN1, CORO1A, THEMIS, CD79B, RSAD2, MYO1F, NIBAN1, LAX1, CARD11, MT2A, ADORA3, FCER1G, CSF3R, LGALS13, ITGB1, TCF7, NCR3, IFI16, IL1R2, CTSS, CD79A, CCR6, APOL1,
FCGR3A, PPP1R16B, HOOK1, IGSF6, ADAM8, PPP2R2B, PTPRCAP, SAMD9L, EGR2, BCL11B, CIITA, POU2F2, COLEC11, TOX, TNIP3, HOOK3, IL10RA, CCR2, IRF4, P2RY8, MMP9, FGL2, RHOH, CAPG, FCGBP,
PSMB9, ISG20, E2F2, CLIC3, SPOCD1, ITGAX, FCN1, BTN3A2, THBS1, COTL1, GAB3, LAMP3, FCRL5, GBP3, SEPTIN1
